Organism: Homo sapiens
Source: Harmonizome dataset Pathway Commons Protein-Protein Interactions
Set type: interacting protein
Association: protein-protein associations from low-throughput or high-throughput protein-protein interaction data
Measurement: association by data aggregation

Genes (532):
CDKN2AIP RPL22 COPS6 KIF11 CAND1 NRF1 SMC3 CHD3 PAK1 EXOC5 TSG101 ILF3 SMC2 PARVA CTNNA1 U2AF1 MYH9 KDM1A RPL4 LRRC40 HELLS EIF4A3 NELFCD TUBGCP2 UBA5
PSMC3 TAF9 RTCB PRPF8 TAOK1 HSPD1 DNM2 RAE1 XPO6 TUBA3E NR2F2 CDK12 GEMIN4 AP3B1 CNOT1 LRRC47 EIF4G2 VIM RBM39 U2AF2 EPS8L2 RACGAP1 CUL1 MDN1 CHD4
POLR2E DDX19B YBX3 MSH6 ILF2 HSPB1 CDC23 WAPL ARAP1 SMN2 MAP2K2 U2SURP LDLRAP1 RPL8 RPL23A POLR1C PSMC1 YY1 PSMD13 ANXA7 MAGED2 PPP1CA ARFGEF2 CAPG SND1
FIP1L1 SNRPB2 TOX4 NONO PRKAG1 BCLAF1 PRPF6 EIF2S3 EEF1A1 ABCF1 SF3B2 RPL36 DRG1 TUBB1 NSUN5 SRSF11 MAP2K7 RBMX RBBP7 RPL13 CDC5L FASN DEPDC7 AFG2A PSMD3
SNRNP40 SEPTIN9 CCT5 RPS14 SRP19 RPS6KB2 ACIN1 CDK9 HLTF CDC16 EIF3H TRAP1 PLEC PDCD6IP DDX23 TAF12 CSTF3 KPNA1 IQGAP1 HDLBP RBM10 ILK PAXIP1 NCAPG RAD21
SHROOM3 MLH1 PSMC4 TBL1XR1 DDX39B NSF ANLN HSPA5 SRRM2 CPSF3 CHD1L NDC80 POLR2A PSMC5 EIF2S1 GTF3C3 DOCK2 SF3A1 CCT4 HNRNPM WDR33 RPL12 BTAF1 CPSF7 SRSF1
ANAPC1 GTF2I INTS3 VRK1 DSP RPL3 MAP2K3 EIF4A1 NCOR1 ARID1A RBM45 PHGDH FANCI RANGAP1 NUP153 UPF2 YTHDC2 SYMPK EBNA1BP2 DMAP1 PFKP HNRNPH1 APBB1IP TMPO DNAJC13
EIF5B POLD1 UCHL5 MVP SRP54 PARVB EHD1 CKAP5 CSK HNRNPA0 CCT3 CAPZA1 SYNCRIP NCOR2 NUF2 NCAPD2 CCNT1 EIF3L PLRG1 RBBP5 SF3A3 SMARCD1 ROCK2 HBS1L PLK1
SNRPD3 RFC3 SRP68 DIAPH1 CHERP SMCHD1 SMARCC2 THOC1 MATR3 STAG1 MSH2 RANBP2 BRIX1 KIF27 RFC4 HNRNPA2B1 NUP37 TWF1 ABCF3 THOC2 ADNP USP48 LRWD1 HTATSF1 EIF3I
SMARCAD1 RNF2 RBM17 RBM15 PCBP2 PIK3R4 GATAD2A TRUB1 CDK1 COPB2 CHD8 EHD4 GTF3C4 ATRX ETV6 HNF4A MAD1L1 LUC7L2 EPPK1 HNRNPAB UBC ARHGEF1 NOLC1 NCAPH METTL13
DDX1 PWP1 GCN1 ACTR2 ENAH SMC4 THRAP3 TUBGCP3 BCL7C GATAD2B DNAJA1 DDX46 HIP1R DHX8 TRIP12 AHNAK SMARCA5 TUBB3 SRRM1 BZW1 WDR5 BABAM1 MORF4L1 WIZ RPL7A
NFIC PSMD12 FERMT1 DOCK1 SF3B4 ORC2 PBRM1 SEPTIN7 LIMS1 PAK4 API5 CCT7 RPS3 CDC27 CTTN HIRA MED4 PSMC2 CPSF2 RPS18 AURKA IPO9 SEC31B BRD8 EEFSEC
MTA2 GTPBP4 EFTUD2 UBE2Q1 EXOC4 TRIM28 HNRNPK KTI12 SNRNP70 RCOR1 HSPA12A ACTR1A SPTBN1 HDAC2 BCAS2 COPG1 INTS13 PDLIM7 COPS5 RUVBL1 RUVBL2 RPL19 DDX17 USP39 GNA14
COPS3 SRSF7 IPO5 SQSTM1 DDX21 AURKB RPS6KA4 GSPT1 SNRNP200 NBN MBD3 GTF3C2 LMNA RAD18 COPA SRSF2 RAD50 PUF60 SRSF6 PSMD1 GTF3C1 VPS33B ARHGEF2 XRN2 KPNB1
DYNC1LI2 HSP90B1 PTBP1 KIF4A NUCLEOLIN OXSR1 CCT6A SF3B3 ATR SNUPN HSP90AA1 SHOC2 KPNA2 SEH1L INTS1 MRE11 NUP155 TUBA4A EXOSC10 HSP90AB1 KIF21A MORF4L2 ZNF638 CLP1 NIPBL
HNRNPR FEN1 FUBP1 PPP2R1B PRPF40A EIF3G PKP3 DIDO1 RPL31 KHDRBS1 HNRNPU DHX9 EXOC2 TLN1 SMARCE1 UPF1 ARCN1 BLM AQR CDC73 GSDME BUB3 SMARCC1 BUB1 PICALM
CCNB1 NR2C2 ZNF326 ACTL6A PSMD11 TCP1 PURA NUDC RING1 VASP DPF2 BUB1B CPSF1 RBM4 PCF11 CHEK1 RALY WDR18 SPTAN1 COPB1 ETF1 NR2F6 UNC45A SCYL2 TUBB4B
CCT2 HNRNPA1 TUFM PSMD2 DDX42 HSPA8 CUL3 PABPC1 TIAL1 CDK3 PRKDC SRSF3 RPS19 PKN2 TARDBP FYTTD1 CSE1L SF3B1 RIF1 SNW1 PFKM ELAVL1 PABPN1 HNRNPD HNRNPF
CPSF4 KIFBP PELP1 OLA1 PARP4 POGZ CHD7 DNM1L DCTN1 RIOK1 NACC1 MYO15B FHOD1 G3BP2 ARF5 SRSF5 DDX41 UBE2N DDX3X RPLP0 ARF4 EXOC1 CPNE3 SEC23B RBM14
KIF2C SMARCA2 CCT8 EXOSC6 DDX5 TRIP13 COPG2 DHX15 SFPQ HNRNPA3 EIF2S2 SUGT1 SETX NELFB KMT2D INTS12 XRCC6 HDAC1 FUS DDX39A ACTB EIF3E PUM2 MLKL DYNC1H1
TUBG1 SART1 ATM SUPV3L1 NIBAN2 RFC2 SMARCB1 POLE BAZ1A PPP2R1A RFC5 TUBB SMC1A DDX19A DCTN2 ORC3 GULP1 PRPF19 DIAPH3 BZW2 HNRNPC RPS25 EXOC7 UBE2M PNN
AP1B1 TTK EXOC3 SRP72 UBL4A PSMC6 IK

Gene list: SPATA5L1
spermatogenesis associated 5-like 1.  (NCBI Entrez Gene Database, 79029)
Link: http://www.ncbi.nlm.nih.gov/gene/79029
